# BRCA1-BARD1 complex

Organism: Mus musculus
Source: Gene Ontology annotations
Aspect: cellular component
Evidence codes: IBA biological aspect of ancestor; IEA electronic annotation; ISO sequence orthology; ISS sequence or structural similarity

A heterodimeric complex comprising BRCA1 and BARD1, which possesses ubiquitin ligase activity and is involved in genome maintenance, possibly by functioning in surveillance for DNA damage.

Genes annotated directly (2):
- Bard1 (BRCA1 associated RING domain 1): part of, ISS; IBA; IEA; ISO
- Brca1 (breast cancer 1, early onset): part of, ISS; IBA; IEA; ISO

Identifier: GO:0031436
Parent terms: is a nuclear ubiquitin ligase complex
